ependymocyte
Homo sapiens, Harmonizome dataset TISSUES Text-mining Tissue Protein Expression Evidence Scores

An ependymal cell, the cells of the ependyma. (BRENDA Tissue and Enzyme Source Ontology, BTO_0001724)

Set type: tissue
Association: protein-tissue associations from automated text-mining of biomedical literature
Measurement: association by text-mining

Genes (354):
GFAP, NES, AQP4, CFAP52, DIO2, FOXJ1, EFHC1, DNAAF2, RICTOR, HYDIN, SPAG6, MSI1, MAGI3, SAXO4, CAPS, PACRG, MAGEH1, VANGL2, NSMCE3, SLC16A7, KIAA0586, DES, CEP120, DCX, MYO9A,
GJB1, DIO3, TUBG1, FRRS1, GLUL, NMUR2, CELSR1, ANXA1, PYGB, PYGL, PYGM, MARCHF7, CAMSAP1, FGF2, RBFOX3, SPZ1, PCNA, PBX4, LRP2, RAX, ENO2, GLB1, GJA1, MBP, TTR,
CLMN, AQP1, SYP, IFT88, KAT6B, TH, CD24, SYBU, APBA3, OLIG2, VAC14, SLC16A1, CNTF, HGFAC, GDNF, UBE2D1, EFNB3, SPEF2, ANXA4, SLC11A2, NTSR2, SLC6A12, SLC13A4, RFX3, ECRG4,
ADPRH, TJP1, NMU, NPS, ID2, CCNG1, TSHB, SLC16A4, HIBADH, SNPH, HSF2, NF2, DBI, SLC16A3, ABCA8, MSRB2, EYA3, CELSR3, NECTIN1, MSI2, PROM1, CNTLN, NOG, SLC22A3, FGF1,
SFMBT1, GNRH1, CDH2, FOXB1, PLXNC1, GCK, CLDN3, SERPINA6, PCM1, PCDH11Y, APBB1, SSTR4, GJD2, CPE, PCDH11X, TAC1, TAP1, WWOX, MT4, CCK, CD46, CADM3, FOS, AQP8, FN1,
HEPACAM, SLC2A2, SNTA1, FXYD2, PBX3, NGF, BDNF, NOTCH1, ANXA6, GPR50, SOX2, MAGED1, CELSR2, FXR2, KCNK3, SLC1A2, NPFFR1, SLC5A3, EPRS1, BBS4, AANAT, MIRLET7D, CLDN10, AOPEP, EZR,
SPOCK1, PAM, CLDN2, TPP2, RPS3, SLC6A20, PRNP, TF, GJB2, CNST, ADGRG1, SHH, CLDN5, CA12, EGFR, MYO10, PBX2, SRPX2, NUMB, DRD5, FZD3, PTBP1, HSPA4, DAG1, APOD,
SHANK2, QPRT, AVP, ECE2, SIRT2, NRG2, C2, KCNJ8, BBS1, STRA6, SSTR5, AKR1C3, SLC30A3, CD200, GJC2, PSPH, IGF1, FOXD2, CLN5, FGFR1, ATRN, ALB, CLCN2, HES5, COMT,
CYBRD1, KCNJ10, LEP, ANXA2, ICAM5, MBD1, SST, HES3, POLB, FAXDC2, ID3, SLC39A4, ENPEP, POTEI, HAP1, QKI, ADH7, SSTR1, S1PR4, IRGM, PCDH15, WASL, ACT, SLC38A1, LEPR,
AQP9, ATP7A, POTEF, STC1, SLC16A2, SLCO2A1, TSHR, MGMT, EPHB3, DAO, GSX2, PVALB, CALB1, ALDH1B1, RND3, EDA, ARSA, COL11A1, PSEN1, GJC1, EPHA4, SCN3A, ABCC5, CD55, MGAT4C,
GUSB, STK33, ASPM, SEMA7A, SCGN, GSTA3, GSTA4, STAB1, GSTA2, CALCA, SLC23A1, CD59, GSTA1, GALR3, CUL5, AQP5, BMPR2, CD47, ABCC4, GPR17, CNTN6, ENO1, ZFP36, PON3, MIF,
FAAH, MOG, SLC46A1, NCAM1, OCRL, USP33, TRHDE, SHF, CALM3, CALM2, DNM2, DNAH9, CALM1, LSR, KIF11, WSB1, TRH, MT3, SYT17, AGRP, NDN, VIM, DAGLB, PPP1R1B, EPHB2,
DAGLA, NDUFA5, SLCO1C1, FABP7, ENTPD2, NPY, NRCAM, ADD2, PGRMC2, POMC, GRIK1, GCKR, MX1, NDUFB11, KRT18, ERBB4, CRHBP, SELENOS, GAL, FGF10, ERBB3, FTL, GLRX, FTH1, SLC1A3,
PIGF, TFRC, KRT20, PLD1, CLDN1, CLDN7, TERT, ENPP1, MGLL, CARTPT, KRT7, VGF, CALB2, DYSF, TXNIP, RARRES2, ARF6, B3GAT1, FXYD1, IGF1R, BCL2, WDFY2, CREB1, DNAH8, SOD3,
GRIA1, UTRN, CTNND1, LAMA2
